Organism: Homo sapiens
Source: MSigDB 2026.2.Hs, Human Phenotype Ontology

Members (328):
VARS2, DHX38, NRL, MAK, PRPF8, ARL3, AFG3L2, ATP5F1D, TSPYL1, MYF5, CHRNB1, ARL2BP, RP1L1, FDXR, TPK1, SMARCB1, MT-CO3, LRAT, SLC18A3, HNRNPA2B1, MT-TW, TAMM41, MCM3AP, RP9, COX15,
CFAP418, STIM1, RNU4-2, SUFU, RBP3, SLC9A6, PDGFB, CNGB1, IFT88, RNU6-8, HPDL, NADK2, MECP2, WFS1, PRPF3, MT-ATP8, MYF6, ITGA7, MT-ND2, ENG, MT-ND3, NEB, LIG3, TRAF7, IDH3B,
MT-TQ, ALDH4A1, PLEC, INPP4A, MT-TN, IDH3A, FASTKD2, NR2E3, ATP5PO, GRIN1, SMARCE1, DNA2, RDH12, BBS2, MYO9A, NSUN3, MT-TH, USH2A, SAXO6, TMEM67, MT-TT, FAM161A, CDH23, RP2, NAXD,
SELENON, PPIB, IMPG2, PCARE, NDUFS1, ATXN2, CHRNE, HLA-B, PDE6B, OFD1, SDHAF1, MYH2, CRB1, MT-ND1, RGR, PRPH2, PIK3CA, SPATA7, ATXN7, PRPF4, COX10, PABPN1, GBA1, TOPORS, GUCA1B,
TUB, TULP1, ADPRS, MFF, TYMP, DNM2, SBF1, CC2D2A, ZNF408, TUBA4A, ARL6, SLC7A14, MICU1, SAG, NOTCH2NLC, REEP6, SPEG, SDHB, POMGNT1, COLQ, MTRFR, DGUOK, ACTA1, APTX, TGM6,
TRPV4, MT-CO1, CHRNA1, PSAP, SLC19A3, BIN1, TPM2, GSN, SLC25A4, SMC1A, NDUFV1, PCYT1A, LRP12, ACADS, CDKL5, ATPAF2, AKT1, OPA1, PTPN22, RNU6-9, MT-ND5, IFT43, C1QBP, SDHD, LMOD3,
CRX, EARS2, TTC8, COQ8B, TCIRG1, FSCN2, CDHR1, TACO1, SMO, HKDC1, RILPL1, ABCA4, PRCD, CNGA1, BBS1, ATP5F1A, LAMA2, KIF21A, POLRMT, SEMA4A, CHN1, SCO1, SLC5A7, TK2, KCND3,
KRAS, MT-TL1, EYS, KIZ, MTTP, DHX37, MT-ND4, GIPC1, KCNJ18, RHO, MERTK, HGSNAT, NF2, SUCLA2, TEFM, MT-TK, AGBL5, RNU6-1, MT-ND6, CHAT, PDE6G, MAPT, GFPT1, KLHL40, ATG7,
MT-TC, RRM1, RPGR, MTOR, COL4A2, IMPDH1, NRAS, MGME1, LYRM7, SALL4, AHR, MPV17, SYNE1, IFT172, THSD1, PROM1, RYR1, ATXN3, IMPG1, COL3A1, NUTM2B-AS1, MT-TS1, TPM3, AKT3, AHI1,
BEST1, TERT, UGT1A1, PMPCA, SLC52A3, ADA2, IFT140, NTNG1, RLBP1, PIEZO2, HRAS, P4HA2, PLXND1, KLHL7, GPR101, MYMK, RNU6-2, UCHL1, SCO2, SDHA, COX16, MUSK, RNASEH1, ARHGEF18, PHOX2A,
MYL2, MAP3K20, SURF1, NFU1, MT-CYB, MT-TL2, MT-CO2, MT-TF, ATXN1, ATP5MK, DOK7, MT-TS2, CFAP20, ANGPTL6, RP1, HACD1, CHRND, KIAA1549, ABCB7, TUBB2B, LAMB2, REV3L, TWNK, JPH1, FSD1L,
PRPF31, HLA-DRB1, FRG1, CACNA1S, CERKL, RPE65, AIP, TOP3A, CLRN1, NEK2, MT-ATP6, SNRNP200, SCAPER, TTN, MTMR14, PRPF6, CISD2, MT-TV, FA2H, IARS2, POLG2, SCN4A, TGFBR3, ABCD3, ROBO3,
DHDDS, COL25A1, ZNF513, TMEM216, BAP1, ATP5F1E, GABRA3, MAFB, RRM2B, ROM1, GUK1, GABBR2, STUB1, COL13A1, NDUFAF2, TUBA1A, KLHL41, DNM1L, COX6B1, CA4, TUBB3, PDE6A, MTM1, ATN1, POLG,
ACTN2, MEN1, ISCU

Set: HP_OPHTHALMOPARESIS
Ophthalmoparesis. Ophthalmoplegia is a paralysis or weakness of one or more of the muscles that control eye movement. [https://orcid.org/0000-0002-0736-9199]
Exact source: HP:0000597
